Organism: Homo sapiens
Source: Enrichr
Each entry lists genes read from a pathway figure of a published paper.

IL1B, MYD88, RALB, TBK1, AK1, IRAK4, KRAS (PMC7564842 F2)
KISS1, SRC, STAR, KISS1R, PGR (PMC7333179 F1)
SMAD3, BMP4, SMAD2, SMAD5, SMAD1, FGF2, SMAD9 (PMC6433665 F3)
ACLY, EPO, ACSS2, SIRT1, ASPA, ASPNAT, CS (PMC7693462 F4)
SMAD3, SMAD2, SMAD5, SMAD4, SMAD1, DROSHA, DGCR8, TGFBR1 (PMC7603193 F1)
FLG, TRAF6, LORICRIN, IL17RC, IVL (PMC7432778 F6)
LATS2, LATS1, TAFAZZIN, NF2, PTPN14, VGLL4 (PMC7804279 F1)
PFKFB3, APC, CDK6, CDK4, GLS (PMC4825590 F1)
PC, APC, CHKB, PCX, ETNK2, ETNK1, CEPT1 (PMC7762932 F1)
ABCG8, ABCA1, ABCG1, HMGCR, ABCG5, LDLR (PMC7682108 F1)
IL17A, MYD88, IL6, CD4, APC, MRC1 (PMC7283559 F1)
HDAC6, PIAS4, CBX4, MITF, SENP3 (PMC7683158 F2)
CASP8, CASP9, CASP7, EN1, CASP3, SLC3A2, SLC7A11, HIF1A (PMC7526126 F3)
JUND, SRC, EGF, FAS, SRF, FOS, GRB2, EGFR (PMC7912811 F1)
GSK3B, IRS1, PTEN, CDC42, SOCS6 (PMC7458397 F6)
PTPN18, EPO, PTPN11, ERFE, PTPN6, EPOR, JAK2 (PMC4829957 F3)
ACLY, IDH1, PC, GSR, PCX, IDH2, CIC, SENP1 (PMC8115730 F2)
SMAD3, SMAD2, SMAD4, SMAD7, TGFBR1 (PMC5300981 F3)
SOCS3, STAT3, IL6R, GAB1, GRB2, PIAS3, JAK1, JAK2 (PMC7434989 F2)
MYD88, IRAK1, TLR9, IRAK4, IRF7, TLR7 (PMC7503332 F2)
CAT, NAMPT, SIRT1, SIRT2, SIRT3 (PMC7603631 F6)
LATS2, LATS1, MST1, CCN2, CCN1, SAV1 (PMC7778590 F5)
GSDMD, GSK3B, LRP6, NLRP3, AXIN2, LRP5, SIRT3, RUNX2 (PMC8005659 S1)
LAG3, MYC, PTEN, B2M, TIGIT (PMC7339077 F2)
IDH1, NAMPT, CD38, CLOCK, FOXO1 (PMC7539288 F6)
SRC, TRPV1, PDK1, EGFR, PDK2 (PMC7312732 F2)
CD4, STIM2, ELL, PTEN, ORAI1, MTOR (PMC7876374 F2)
TBK1, ATM, TREX1, ULK1, DNASE2, SLC19A1, SAMHD1 (PMC7198750 F2)
BAD, ILK, PTEN, CRK, BRAF, SHE, VASP, RAF1 (PMC7689244 F9)
IK, TRADD, FADD, TAB3, TNF, TRAF2, MLKL, TAB2 (PMC4365363 F3)
NQO1, GPX1, CRP, BCR, RELA, MT3, CYP2E1, LOXL2 (PMC7912633 F2)
ACE2, SMAD2, ACE, SMAD4, NOS3, STAR (PMC7352181 F2)
SMAD3, SMAD2, MEF2C, IRS1, CRTC2, STAT3, PIN1, RUNX2 (PMC5037772 F5)
PSD, PC, PSD2, PGP, LPA (PMC7023356 F10)
LATS2, LATS1, MST1, PIP, FAT1, PDK1, EGFR, LAT (PMC6947155 F2)
ELF1, ELF2, ELF3, ELF5, ABCE1 (PMC3434475 F1)
IL33, TSLP, IL25, IL5RA, GATA3 (PMC7815887 F2)
ACE2, ACE, ADAM17, TMPRSS2, ANG, ATR (PMC7184480 F2)
HRK, APAF1, BAD, XIAP, MYC, BCL2, MCL1 (PMC7325303 F1)
RHEB, IPMK, IFNG, MAK, TSC2, CAMKK2 (PMC7538784 F1)

Collection: PFOCR Pathways 2023
